Membranoproliferative Glomerulonephritis, Type I
Homo sapiens, DisGeNET, curated associations

UMLS: C0268742
Class: Disease or Syndrome

Associated genes (6):
- CFH (complement factor H): score 0.52; CTD, ORPHANET; 2 papers
- ALB (albumin): score 0.30; CTD; 1 papers
- C1QA (complement C1q A chain): score 0.30; CTD; 1 papers
- PON1 (paraoxonase 1): score 0.30; CTD; 1 papers
- DGKE (diacylglycerol kinase epsilon): score 0.30; ORPHANET; 1 papers
- TSLP (thymic stromal lymphopoietin): score 0.30; CTD; 1 papers
